GO term: galactoside binding
Species: Sus scrofa
Database: Gene Ontology annotations
Description: Binding to a glycoside in which the sugar group is galactose.
Identifier: GO:0016936
Parent terms: is a carbohydrate derivative binding
Aspect: molecular function
Evidence codes: IBA biological aspect of ancestor; IEA electronic annotation

Genes annotated directly (3):
- LGALS4 (galectin 4): enables, IEA
- LGALS2 (galectin 2): enables, IBA
- LGALS9 (galectin 9): enables, IBA
